# abnormal heart left ventricle pressure

Organism: Mus musculus
Source: Mouse Genome Informatics, Mammalian Phenotype annotations of single-gene genotypes

any anomaly in the pressure within the left cardiac ventricle

Genes whose perturbation gives this phenotype (11):
- Adcy6 (adenylate cyclase 6): Adcy6<tm1Hkh>/Adcy6<tm1Hkh> PMID:18071070
- Alpk3 (alpha-kinase 3): Alpk3<Gt(OST149512)Lex>/Alpk3<Gt(OST149512)Lex> PMID:21441111
- Bbc3 (BCL2 binding component 3): Bbc3<tm1Gpz>/Bbc3<tm1Gpz> PMID:16399862
- Ddr2 (discoidin domain receptor family, member 2): Ddr2<tm1.1(cre/Esr1*)Rcow>/Ddr2<tm1.1(cre/Esr1*)Rcow> PMID:24993042
- Hrc (histidine rich calcium binding protein): Hrc<tm1.1Desa>/Hrc<tm1.1Desa> PMID:28859293
- Mylk3 (myosin light chain kinase 3): Mylk3<tm1.1Hkas>/Mylk3<tm1.1Hkas> PMID:23095280
- Nkx2-5 (NK2 homeobox 5): Nkx2-5<tm2.1Mwc>/Nkx2-5<+> PMID:28352650
- Pln (phospholamban): Pln<tm1Egk>/Pln<tm1Egk> PMID:8062415
- Raf1 (Raf1 proto-oncogene, serine/threonine kinase): Raf1<tm1.1Bgn>/Raf1<+> PMID:21339642
- Tnnc1 (troponin C, cardiac/slow skeletal): Tnnc1<tm1.1Jrpi>/Tnnc1<tm1.1Jrpi> PMID:26304555; Tnnc1<tm1.1Jrpi>/Tnnc1<+> PMID:26304555
- Tph1 (tryptophan hydroxylase 1): Tph1<tm1Mlt>/Tph1<tm1Mlt> PMID:14597720

Further genes annotated to more specific terms (33):
Cryab, Vegfa, Dsg2, Fstl3, Cnot3, Timp1, Pkn1, Itgb3, Dnm1l, Nos3, Pdlim5, Nos2, Timp3, Fgf2, Wrn, Slc8a1, Myh6, Mus81, Ndufs6, Nono, S100a1, Hspb8, Des, Terc, Lepr,
Tnnt2, Ttn, Trpv1, Srsf5, Atp2a2, Egfr, Ace2, Maoa

Identifier: MP:0010754
Synonyms: abnormal heart left ventricular pressure
Parent terms: is a abnormal heart ventricle pressure
Child terms with annotated genes: increased left ventricle diastolic pressure (14); increased left ventricle systolic pressure (8); decreased left ventricle diastolic pressure (3); decreased left ventricle systolic pressure (14); increased left ventricle developed pressure (3); decreased left ventricle developed pressure (6)
